Relations of Homo sapiens DESI2 in curated interaction databases, through Pathway Commons

DESI2 interacts with ANKRD13A (BioGRID) [PMID 33961781]; ARFIP1 (IntAct/BioGRID) [PMID 32296183]; BMPR1A (BioGRID) [PMID 33961781]; BNIP2 (IntAct/BioGRID) [PMID 32296183]; COQ8A (IntAct/BioGRID) [PMID 32296183]; ELAVL1 (BioGRID) [PMID 19322201]; LINC03124 (BioGRID) [PMID 33961781]; MYG1 (IntAct/BioGRID) [PMID 32296183]; NFU1 (IntAct/BioGRID) [PMID 32296183]; PBX3 (IntAct/BioGRID) [PMID 32296183]; PLIN2 (IntAct/BioGRID) [PMID 32296183]; SEMA3G (IntAct/BioGRID) [PMID 32296183]; SH3GLB1 (IntAct/BioGRID) [PMID 32296183]; SPART (IntAct/BioGRID) [PMID 32296183]; THAP7 (IntAct/BioGRID) [PMID 32296183].